Macrophage, Meninge
Mus musculus, CellMarker 2.0

Cell Ontology: CL:0000235
Papers: Single-cell atlas reveals meningeal leukocyte heterogeneity in the developing mouse brain. Genes & development 2021 (PMID 34301765)
Tissue: Meninge
Condition: normal

Marker genes (10):
- Lgals3 (lectin, galactose binding, soluble 3): experiment (PMID 34301765)
- Plac8 (placenta-specific 8): experiment (PMID 34301765)
- S100a6 (S100 calcium binding protein A6 (calcyclin)): experiment (PMID 34301765)
- H2-Aa (histocompatibility 2, class II antigen A, alpha): experiment (PMID 34301765)
- Cd74 (CD74 antigen (invariant polypeptide of major histocompatibility complex, class II antigen-associated)): experiment (PMID 34301765)
- Naosa: experiment (PMID 34301765)
- Ev2: experiment (PMID 34301765)
- H2-Eb1 (histocompatibility 2, class II antigen E beta): experiment (PMID 34301765)
- Gngl2: experiment (PMID 34301765)
- H2-Ab1 (histocompatibility 2, class II antigen A, beta 1): experiment (PMID 34301765)
